PHAGOPHORE ASSEMBLY SITE MEMBRANE
Homo sapiens, Enrichr library COMPARTMENTS Curated 2025

Set type: proteins located in a subcellular compartment
Resource: https://compartments.jensenlab.org/Search

Genes (16):
ATG12 ATG13 ATG14 ATG16L1 ATG16L2 ATG5 ATG9A RAB1B RB1CC1 ULK1 ULK2 ULK3 WDR45 WDR45B WIPI1 WIPI2
